Organism: Homo sapiens
Source: Harmonizome dataset GO Biological Process Annotations 2015
Set type: biological process

Genes (91):
- AZI2 (5-azacytidine induced 2)
- BAX (BCL2 associated X, apoptosis regulator)
- CXCR4 (C-X-C motif chemokine receptor 4)
- TLR4 (toll like receptor 4)
- IMPDH1 (inosine monophosphate dehydrogenase 1)
- PLCL2 (phospholipase C like 2)
- CCND3 (cyclin D3)
- CD180 (CD180 molecule)
- IMPDH2 (inosine monophosphate dehydrogenase 2)
- MS4A1 (membrane spanning 4-domains A1)
- GAPT (GRB2 binding adaptor protein, transmembrane)
- BTN3A1 (butyrophilin subfamily 3 member A1)
- IFNA4 (interferon alpha 4)
- IFNA10 (interferon alpha 10)
- RPS6 (ribosomal protein S6)
- CTPS1 (CTP synthase 1)
- IL15 (interleukin 15)
- ITGAD (integrin subunit alpha D)
- ITGAL (integrin subunit alpha L)
- TNFSF18 (TNF superfamily member 18)
- IFNB1 (interferon beta 1)
- IL10 (interleukin 10)
- IFNA16 (interferon alpha 16)
- TBK1 (TANK binding kinase 1)
- IFNA17 (interferon alpha 17)
- P2RX7 (purinergic receptor P2X 7)
- TP53 (tumor protein p53)
- ACE (angiotensin I converting enzyme)
- PSMB10 (proteasome 20S subunit beta 10)
- IFNA21 (interferon alpha 21)
- CRIP3 (cysteine rich protein 3)
- TNFSF14 (TNF superfamily member 14)
- LEF1 (lymphoid enhancer binding factor 1)
- ITGB2 (integrin subunit beta 2)
- SLC11A1 (solute carrier family 11 member 1)
- PIK3CG (phosphatidylinositol-4,5-bisphosphate 3-kinase catalytic subunit gamma)
- PRKCD (protein kinase C delta)
- CD86 (CD86 molecule)
- TGFB1 (transforming growth factor beta 1)
- NCSTN (nicastrin)
- DOCK8 (dedicator of cytokinesis 8)
- BCL2 (BCL2 apoptosis regulator)
- CSF1 (colony stimulating factor 1)
- RAG2 (recombination activating 2)
- IFNK (interferon kappa)
- FKBP1B (FKBP prolyl isomerase 1B)
- WNT4 (Wnt family member 4)
- PTPRC (protein tyrosine phosphatase receptor type C)
- CD40 (CD40 molecule)
- IL7R (interleukin 7 receptor)
- RC3H1 (ring finger and CCCH-type domains 1)
- CRTAM (cytotoxic and regulatory T cell molecule)
- HPRT1 (hypoxanthine phosphoribosyltransferase 1)
- IFNA14 (interferon alpha 14)
- IFNA7 (interferon alpha 7)
- RC3H2 (ring finger and CCCH-type domains 2)
- MEF2C (myocyte enhancer factor 2C)
- PPP3CB (protein phosphatase 3 catalytic subunit beta)
- HSPD1 (heat shock protein family D (Hsp60) member 1)
- IL23A (interleukin 23 subunit alpha)
- TNFRSF4 (TNF receptor superfamily member 4)
- TNFSF11 (TNF superfamily member 11)
- CLU (clusterin)
- TNFSF4 (TNF superfamily member 4)
- LILRB1 (leukocyte immunoglobulin like receptor B1)
- HELLS (helicase, lymphoid specific)
- FYN (FYN proto-oncogene, Src family tyrosine kinase)
- F2RL1 (F2R like trypsin receptor 1)
- IFNA8 (interferon alpha 8)
- ITGAM (integrin subunit alpha M)
- IFNE (interferon epsilon)
- SATB1 (SATB homeobox 1)
- RIPK2 (receptor interacting serine/threonine kinase 2)
- CD79A (CD79a molecule)
- NPR3 (natriuretic peptide receptor 3)
- CXCL12 (C-X-C motif chemokine ligand 12)
- CD40LG (CD40 ligand)
- CR2 (complement C3d receptor 2)
- ABL1 (ABL proto-oncogene 1, non-receptor tyrosine kinase)
- CD151 (CD151 molecule (Raph blood group))
- MALT1 (MALT1 paracaspase)
- KIT (KIT proto-oncogene, receptor tyrosine kinase)
- FLT3 (fms related receptor tyrosine kinase 3)
- IFNA5 (interferon alpha 5)
- FKBP1A (FKBP prolyl isomerase 1A)
- DOCK2 (dedicator of cytokinesis 2)
- ZBTB32 (zinc finger and BTB domain containing 32)
- ELF4 (E74 like ETS transcription factor 4)
- CADM1 (cell adhesion molecule 1)
- IFNW1 (interferon omega 1)
- IFNA6 (interferon alpha 6)

Gene list: leukocyte proliferation
The expansion of a leukocyte population by cell division. (Gene Ontology, GO_0070661)
Link: http://amigo.geneontology.org/amigo/term/GO:0070661
